# cytoplasmic translation

Organism: Macaca mulatta
Source: Gene Ontology annotations
Aspect: biological process
Evidence codes: IBA biological aspect of ancestor; IEA electronic annotation

The chemical reactions and pathways resulting in the formation of a protein in the cytoplasm. This is a ribosome-mediated process in which the information in messenger RNA (mRNA) is used to specify the sequence of amino acids in the protein.

Genes annotated directly (1):
- SARS1 (seryl-tRNA synthetase 1): involved in, IEA; IBA

Genes annotated directly: involved in, IBA (44):
A0A1D5Q6B6 A0A1D5Q9Q2 A0A1D5QKP7 A0A1D5QTI7 A0A5F7ZRJ2 A0A5F7ZU82 A0A5F8A401 A0A5F8ADS7 A0A5F8AEM8 A0A5F8AHB1 A0A5F8AHF7 A0A5F8AKE5 A0A5F8AKG3 DRG1 DRG2 F6SB08 F6WSW4 F7GU88 F7HNN5 LOC696134 LOC700872 LOC703648 LOC704510 LOC706496 LOC710287
LOC713991 LOC717246 LOC719242 RPL17 RPL18A RPL22 RPL22L1 RPL26 RPL31 RPL36AL RPL6 RPL8 RPL9 RPLP1 RPS24 RPS29 RPS8 RPSA ZC3H15

Genes annotated directly: involved in, IBA; IEA (8):
RPL35A, RPL24, RPL18, LOC107000809, RPS21, RPL15, RPL38, RPL36

Genes annotated directly: involved in, IEA (11):
FTSJ1, GTPBP1, RPL10A, RPL13, RPL27, RPL32, RPL34, RPS14, RPS28, RPS9, UBA52

Further genes annotated to more specific terms (64):
TRIP4 UFSP2 EIF3E GCN1 EIF3A EIF3G ANKZF1 DHX29 RPLP2 MTRFR RNF25 EIF2S2 LTN1 CDK5RAP3 EIF3K KLHDC10 SKIC3 DENR RCHY1 HBS1L EIF3L GIGYF2 EIF3J EIF2B1 EIF4E2
EIF2B2 NEMF USP10 EIF2D PELO ABCE1 TCF25 ZNF598 LOC705696 SAYSD1 EIF5 DDRGK1 EIF3B EIF4A2 MCTS1 SLBP UFL1 EIF4A1 RACK1 RNF14 EIF3I EIF2B3 TRNT1 ETF1 ASCC2
EIF3D ELAC1 EIF2S3 EIF2B5 LOC695050 MTIF2 A0A1D5Q7H3 EIF3H SKIC8 SKIC2 EIF2B4 ASCC3 EIF3F EIF3M

Identifier: GO:0002181
Parent terms: is a translation
Child terms with annotated genes: cytoplasmic translational elongation (32); cytoplasmic translational initiation (31); cytoplasmic translational termination (1)
